Organism: Homo sapiens
Source: ChEA3 tissue library, liver
Content: genes co-expressed with the factor in samples of this tissue

Co-expressed genes (300):
KCNK3 CACNA1S CHGB CYP11B1 MYH7B STAR TEX101 CYP4F29P MATN3 GXYLT1P2 PCDH19 QPCT TBX3 IGFN1 WFIKKN2 CYP4F35P TRH APCDD1 WIF1 NKD1 TNNI2 CSN1S2AP FAM149B1P1 FAM169A RP11-432M8.21
MBNL3 LIPE FREM1 LIX1 RP11-571E6.4 TAS2R7 ANAPC1P1 ASCL5 FBXL7 GXYLT1P1 CST4 RP11-643N23.1 RXFP3 AL133475.1 COLGALT2 GML RHOT1P2 GS1-309P15.3 SPRR2B LEF1 KRTAP6-1 CHRNA3 RP11-293G6__B.8 ZNF704 DKK2
NR5A1 RP11-777B9.5 TAS2R9 MAP3K15 RP11-159H10.4 LDLR FRRS1L DPP10 GEMIN8P3 KIF3A AC104651.3 CYP11B2 CIMIP2B ADRA2C ZNRF3 PGM5 DRC11 CPA6 RASGRF1 RP11-962G15.2 MTND3P5 ASB4 MUCL1 ZNF114P1 NRP2
RASL11B CYP4F34P TBX5 FSTL4 CD8B EVX1 RP11-78F17.3 ZNF853 GIGYF2 SMYD3 ROBO1 CYP11A1 RP11-374I15.1 GNG4 RP11-12A20.4 AC009541.1 TIMM8BP1 NPNT AL162151.3 MOB4 RP11-259G18.2 TMEM132C EP400 IGHVII-1-1 INHA
SIGLEC31P SNTG1 RP11-524L6.4 AIRE CELF3 ZFHX4 CNR1 PEG3 CCL22 RBFOX1 CCND2 RP4-614C10.1 TACC1 RP11-402P6.2 KRTAP21-4P RP11-19N8.3 ROCK2 NXPH3 EPHA6 SCARB1 ALDH1A2 ZSWIM5 REXO1L11P PRR27 ZNF503
OR6C69P HDAC4 PLPPR1 CSN2 C1GALT1C1L PDZRN3 CACHD1 EDN3 CTNNA2 KHDRBS3 ERVMER34-1 RP5-967N21.2 KRTAP20-4 MACROH2A2 RP4-614C10.3 RIIAD1 GDF10 OLFML3 RP11-556G22.1 EEF1A1P5 CYP4F44P MTA3 CD46 RP5-884M20.4 PABPC4L
CERS1 ZNF965P IGFBPL1 PRRC2C TMEM245 GDNF TRIM42 KDM2B CSRNP3 CRIPTO LAMC3 PGM5P2 FGF20 KIF26B SLC29A4 MTCO3P39 FAM166AP4 SPMIP5 RHOBTB1 RP11-359P18.5 CACNA1I PRSS56 PHEX NOTUM ASTN1
DOK6 MTHFD2P3 VCAN RP11-1166P10.7 AP000567.27 AP000244.11 DACH2 LGR5 RP11-763B22.7 SNRPD2P2 LRP4 RFLNA MYCN PRKD3 ETV1 ADGRL3 KCNJ9 SOSTDC1 PDE4D TCF7 FAM193A MYF5 MAMSTR SYP ASH1L
COL11A2 SQLE RPL12P4 LHFPL3 CCNB3 AC116050.1 RFTN2 MTCO3P16 HEY1 ELOBP2 PLCB1 GPRASP1 GPD1L CEP350 ARHGEF11 GGA2 RP11-728D14.6 FRAS1 TMEM196 CTNNB1 PBXIP1 ALK IGDCC4 CD8B2 ANKRD20A11P
RP11-261B23.1 MKRN5P MAP4K4 TMEM229A HABP4 UNC13C TXLNB DDX6P1 TMEM97 MTR RCOR2 COL21A1 EMILIN3 RP11-1070B7.3 NKAIN4 TGFB2 EPB41L1 SYTL2 TSPAN5 RYR2 ZNF711 AC006499.7 MTND3P22 MTND6P7 FLVCR1
SMIM10L2A OR5V1 ZNF608 DUX4L4 TSPYL3 RS1 IGSF1 FZD9 ALOX12B SLC7A10 COL15A1 COL22A1 BRF2 ALKAL2 SIAE ETV5 DNMT3A FAM197Y4 GNRH2 HMGCR PCP4 SP7 CTD-2272G21.1 CDC42EP3P1 SV2A
HSPD1P14 LL22NC03-22A12.9 RP11-290L7.3 PGAP1 SNRPGP9 KRTAP19-2 SPRR2D RP1-196A12.1 INSRR SPATA31A1 AP000949.1 BDP1 KRTAP19-9P MTND3P6 OR2A5 ISM1 AC018463.4 RP11-274M17.1 CNN3P1 TMEM98 RP11-959I15.1 HSPA12A GRM3 TBCK AJAP1

Transcription factor: TBX4 (T-box transcription factor 4)
